Cytosolic arginine transfer rnas (TRNA-C-ARG)
Drosophila melanogaster, FlyBase gene groups

Identifier: FBgg0000394
Parent terms: subgroup of Cytosolic transfer rnas (TRNA-C)
Child terms with annotated genes: Cytosolic arginine-tcg transfer rnas (TRNA-C-ARG-TCG) (10); Cytosolic arginine-cct transfer rnas (TRNA-C-ARG-CCT) (3); Cytosolic arginine-tct transfer rnas (TRNA-C-ARG-TCT) (3); Cytosolic arginine-acg transfer rnas (TRNA-C-ARG-ACG) (10)

Cytosolic arginine-tcg transfer rnas (TRNA-C-ARG-TCG) (10):
tRNA:Arg-TCG-1-1 tRNA:Arg-TCG-2-1 tRNA:Arg-TCG-2-2 tRNA:Arg-TCG-2-3 tRNA:Arg-TCG-2-4 tRNA:Arg-TCG-3-1 tRNA:Arg-TCG-3-2 tRNA:Arg-TCG-3-3 tRNA:Arg-TCG-3-4 tRNA:Arg-TCG-4-1

Cytosolic arginine-cct transfer rnas (TRNA-C-ARG-CCT) (3):
- tRNA:Arg-CCT-1-3 (transfer RNA:Arginine-CCT 1-3)
- tRNA:Arg-CCT-1-2 (transfer RNA:Arginine-CCT 1-2)
- tRNA:Arg-CCT-1-1 (transfer RNA:Arginine-CCT 1-1)

Cytosolic arginine-tct transfer rnas (TRNA-C-ARG-TCT) (3):
tRNA:Arg-TCT-1-1 tRNA:Arg-TCT-2-1 tRNA:Arg-TCT-3-1

Cytosolic arginine-acg transfer rnas (TRNA-C-ARG-ACG) (10):
- tRNA:Arg-ACG-1-8 (transfer RNA:Arginine-ACG 1-8)
- tRNA:Arg-ACG-1-1 (transfer RNA:Arginine-ACG 1-1)
- tRNA:Arg-ACG-1-6 (transfer RNA:Arginine-ACG 1-6)
- tRNA:Arg-ACG-1-7 (transfer RNA:Arginine-ACG 1-7)
- tRNA:Arg-ACG-1-9 (transfer RNA:Arginine-ACG 1-9)
- tRNA:Arg-ACG-1-3 (transfer RNA:Arginine-ACG 1-3)
- tRNA:Arg-ACG-1-10 (transfer RNA:Arginine-ACG 1-10)
- tRNA:Arg-ACG-1-4 (transfer RNA:Arginine-ACG 1-4)
- tRNA:Arg-ACG-1-2 (transfer RNA:Arginine-ACG 1-2)
- tRNA:Arg-ACG-1-5 (transfer RNA:Arginine-ACG 1-5)
